Organism: Homo sapiens
Source: Gene Ontology annotations
Aspect: biological process
Evidence codes: IBA biological aspect of ancestor; IDA direct assay; NAS non-traceable author statement

Genes annotated directly (2):
- PCYOX1L (prenylcysteine oxidase 1 like): involved in, IBA
- PCYOX1 (prenylcysteine oxidase 1): involved in, IDA PMID:10585463; NAS PMID:9287348; IBA

GO term: prenylated protein catabolic process
The chemical reactions and pathways resulting in the breakdown of prenylated proteins.
Identifier: GO:0030327
Synonyms: prenylated protein breakdown; prenylated protein catabolism; prenylated protein degradation
Parent terms: is a modification-dependent protein catabolic process
